Set: hydration
Species: Homo sapiens
Database: Harmonizome dataset GeneRIF Biological Term Annotations
Set type: biological term
Association: gene-biological term associations from literature-supported statements describing functions of genes
Measurement: association by literature curation

Genes (15):
- AQP3 (aquaporin 3 (Gill blood group))
- PCSK9 (proprotein convertase subtilisin/kexin type 9)
- GARS1 (glycyl-tRNA synthetase 1)
- ASPRV1 (aspartic peptidase retroviral like 1)
- ADIPOQ (adiponectin, C1Q and collagen domain containing)
- CFTR (CF transmembrane conductance regulator)
- CA2 (carbonic anhydrase 2)
- AVP (arginine vasopressin)
- APP (amyloid beta precursor protein)
- AQP5 (aquaporin 5)
- ATP5F1A (ATP synthase F1 subunit alpha)
- LYZ (lysozyme)
- FLG (filaggrin)
- APLN (apelin)
- SNCA (synuclein alpha)
